O-Naphthoquinone
Homo sapiens, Probes & Drugs

Targets (25):
- ACHE (acetylcholinesterase (Yt blood group)): biochemical pActivity 6.5
- ALDH1A1 (aldehyde dehydrogenase 1 family member A1): biochemical pActivity 4.85
- ALOX15 (arachidonate 15-lipoxygenase): biochemical pActivity 4.6
- BCHE (butyrylcholinesterase): biochemical pActivity 5.64
- DNAB: biochemical pActivity 5.04
- F12 (coagulation factor XII): biochemical pActivity 5.62
- FBXO3 (F-box protein 3): biochemical pActivity 5.45
- FFP: biochemical pActivity 5.55
- HPGD (15-hydroxyprostaglandin dehydrogenase): biochemical pActivity 5.1
- HSD17B10 (hydroxysteroid 17-beta dehydrogenase 10): biochemical pActivity 4.95
- IDO1 (indoleamine 2,3-dioxygenase 1): biochemical pActivity 5.15
- KDM4E (lysine demethylase 4E): biochemical pActivity 4.85
- KMT2A (lysine methyltransferase 2A): biochemical pActivity 4.78
- LMNA (lamin A/C): biochemical pActivity 7.65
- MAPT (microtubule associated protein tau): biochemical pActivity 5.6
- MEN1 (menin 1): biochemical pActivity 4.78
- PKM (pyruvate kinase M1/2): biochemical pActivity 4.9
- POLB (DNA polymerase beta): biochemical pActivity 4.5
- PTPN1 (protein tyrosine phosphatase non-receptor type 1): biochemical pActivity 5.79
- PTPN22 (protein tyrosine phosphatase non-receptor type 22): biochemical pActivity 5.96
- PTPRC (protein tyrosine phosphatase receptor type C): biochemical pActivity 5.52
- RAD51 (RAD51 recombinase): biochemical pActivity 5.04
- RECQL (RecQ like helicase): biochemical pActivity 4.55
- TGR: biochemical pActivity 4.95
- THRB (thyroid hormone receptor beta): biochemical pActivity 4.43
